Compound: GSK2334470
Species: Homo sapiens
Database: DSigDB
Evidence: kinase inhibitor profiling, MRC panel

Targets (5):
- PDK1 (pyruvate dehydrogenase kinase 1): 12.0% of control activity at 0.10uM; 2.0% of control activity at 1.00uM; 15.0% of control activity at 10.00uM
- BRSK2 (BR serine/threonine kinase 2): 15.0% of control activity at 10.00uM
- NUAK1 (NUAK family kinase 1): 9.0% of control activity at 10.00uM
- DAPK1 (death associated protein kinase 1): 12.0% of control activity at 10.00uM
- BRSK1 (BR serine/threonine kinase 1): 11.0% of control activity at 10.00uM
